GO term: glycerol-3-phosphate dehydrogenase (quinone) activity
Species: Danio rerio
Database: Gene Ontology annotations
Description: Catalysis of the reaction: sn-glycerol 3-phosphate + a quinone = glycerone phosphate + a quinol.
Identifier: GO:0004368
Parent terms: is a oxidoreductase activity, acting on the CH-OH group of donors, quinone or similar compound as acceptor
Aspect: molecular function
Evidence codes: IEA electronic annotation

Genes annotated directly (1):
- gpd2 (glycerol-3-phosphate dehydrogenase 2 (mitochondrial)): enables, IEA
